Disease: visual epilepsy
Species: Mus musculus
Database: Rat Genome Database disease ontology annotations
Description: Visual seizures mainly present as epileptic auras, but can be simple hallucinations related with an occipital origin, or complex hallucinations associated with more anterior regions of the brain. The appearance of lateralised visual phenomena suggests an origin located in the contralateral hemisphere.
Identifier: DOID:11832
Synonyms: childhood occipital visual epilepsy; COVE; Gastaut syndrome; idiopathic childhood occipital epilepsy, Gastaut type; late onset benign occipital epilepsy; Sensory Seizure
Parent terms: is a epilepsy; is a visual cortex disease; is a Neurologic Manifestations
Child terms with annotated genes: PHGDH deficiency (1); PSAT deficiency (1); hypoparathyroidism-retardation-dysmorphism syndrome (1); chromosome 15q13.3 microdeletion syndrome (3); myoclonic-atonic epilepsy (15); EAST syndrome (1); syndromic X-linked intellectual disability 5 (2); craniosynostosis 2 (1); autosomal dominant intellectual developmental disorder 6 (1); microcephaly, seizures, and developmental delay (2); multiple congenital anomalies-hypotonia-seizures syndrome (4); X-linked mental retardation Gustavson type (1); hypermethioninemia due to adenosine kinase deficiency (1); infantile cerebral and cerebellar atrophy with postnatal progressive microcephaly (1); optic atrophy 10 (1); Partington syndrome (1); NEURODEVELOPMENTAL DISORDER WITH HYPOTONIA, SEIZURES, AND ABSENT LANGUAGE (3); Hyper-Beta-Alaninemia (5); Short Stature, Brachydactyly, Intellectual Developmental Disability, and Seizures (1); Cerebroretinal Microangiopathy with Calcifications and Cysts (3); Rigidity and Multifocal Seizure Syndrome, Lethal Neonatal (1); Occipital Cortical Malformations (1); Primary Aldosteronism, Seizures, and Neurologic Abnormalities (1); Microcephaly, Short Stature, and Polymicrogyria with or without Seizures (1); Smith-Kingsmore Syndrome (4); Familial Infantile Convulsions and Paroxysmal Choreoathetosis (1); Dyskinesias, Seizures, and Intellectual Developmental Disorder (1); Neurodevelopmental Disorder with Hypotonia, Microcephaly, and Seizures (1)
Evidence codes: EXP inferred from experiment; ISO sequence orthology

Genes annotated directly (119):
- Cstb (cystatin B): ISO from ClinVar PMID:25741868
- Cnnm2 (cyclin M2): ISO from CTD PMID:23027747
- Ins2 (insulin II): ISO from CTD PMID:14714756
- Kcnq3 (potassium voltage-gated channel, subfamily Q, member 3): ISO from ClinVar PMID:16235065
- Bche (butyrylcholinesterase): ISO from CTD PMID:18597747
- Slc2a1 (solute carrier family 2 (facilitated glucose transporter), member 1): ISO from CTD PMID:10980529
- Cyp11a1 (cytochrome P450, family 11, subfamily a, polypeptide 1): ISO from CTD PMID:19125849
- Ache (acetylcholinesterase): ISO from CTD PMID:19941057
- Htr1a (5-hydroxytryptamine (serotonin) receptor 1A): ISO from CTD PMID:12646302
- Slc1a1 (solute carrier family 1 (neuronal/epithelial high affinity glutamate transporter, system Xag), member 1): ISO from CTD PMID:23262392
- Slc8a1 (solute carrier family 8 (sodium/calcium exchanger), member 1): ISO from CTD PMID:20888801
- Lep (leptin): ISO from CTD PMID:17993459
- Crh (corticotropin releasing hormone): ISO from CTD PMID:11074187
- Ngf (nerve growth factor): ISO from CTD PMID:18815271
- Grik1 (glutamate receptor, ionotropic, kainate 1): ISO from CTD PMID:12080343
- Ptgs2 (prostaglandin-endoperoxide synthase 2): ISO from CTD PMID:14518562
- Apex1 (apurinic/apyrimidinic endonuclease 1): ISO from CTD PMID:20446108
- Ifnb1 (interferon beta 1, fibroblast): ISO from CTD PMID:12432978
- Sstr2 (somatostatin receptor 2): ISO from CTD PMID:16771832
- Alpl (alkaline phosphatase, liver/bone/kidney): ISO from CTD PMID:27466191
- Nos1 (nitric oxide synthase 1, neuronal): ISO from CTD PMID:8749039
- Scn8a (sodium channel, voltage-gated, type VIII, alpha): ISO from ClinVar PMID:25741868
- Nos2 (nitric oxide synthase 2, inducible): ISO from CTD PMID:19559095
- Hcn1 (hyperpolarization activated cyclic nucleotide gated potassium channel 1): ISO from CTD PMID:20384728
- Il1b (interleukin 1 beta): ISO from CTD PMID:16824509
- Pigo (phosphatidylinositol glycan anchor biosynthesis, class O): ISO from ClinVar PMID:28492532
- Chrm1 (cholinergic receptor, muscarinic 1, CNS): ISO from CTD PMID:10069499
- Tcf4 (transcription factor 4): ISO from CTD PMID:18728071
- Syn2 (synapsin II): ISO from CTD PMID:18701217
- Chrna4 (cholinergic receptor, nicotinic, alpha polypeptide 4): ISO from ClinVar PMID:10563623; ISO from CTD PMID:10942032
- Nckap1 (NCK-associated protein 1): ISO from ClinVar PMID:25741868
- Ccr5 (C-C motif chemokine receptor 5): ISO PMID:20940264
- Fos (Fos proto-oncogene, AP-1 transcription factor subunit): ISO from CTD PMID:11955713
- Pvalb (parvalbumin): ISO from CTD PMID:18495095
- Adra1b (adrenergic receptor, alpha 1b): ISO from CTD PMID:19125850
- Ngfr (nerve growth factor receptor (TNFR superfamily, member 16)): ISO from CTD PMID:10436046
- Chat (choline O-acetyltransferase): ISO from CTD PMID:19941057
- Trh (thyrotropin releasing hormone): ISO from CTD PMID:10443546
- Slc17a7 (solute carrier family 17 (sodium-dependent inorganic phosphate cotransporter), member 7): ISO from CTD PMID:18495095
- Cck (cholecystokinin): ISO from CTD PMID:6265841
- Gabra1 (gamma-aminobutyric acid type A receptor subunit alpha 1): ISO from CTD PMID:30949046
- Mib1 (MIB E3 ubiquitin protein ligase 1): ISO from CTD PMID:20943912
- Abcb1a (ATP-binding cassette, sub-family B member 1A): EXP from CTD PMID:17437408
- Gamt (guanidinoacetate methyltransferase): ISO from CTD PMID:15651030
- Htr1b (5-hydroxytryptamine (serotonin) receptor 1B): ISO from CTD PMID:2533336
- Letm1 (leucine zipper-EF-hand containing transmembrane protein 1): ISO from CTD PMID:14706454
- Atp7a (ATPase, copper transporting, alpha polypeptide): ISO from CTD PMID:22815746
- Slc6a2 (solute carrier family 6 (neurotransmitter transporter, noradrenalin), member 2): ISO from CTD PMID:15911120
- Pnkp (polynucleotide kinase 3'- phosphatase): ISO from CTD PMID:20118933
- Il6 (interleukin 6): ISO from CTD PMID:12836160
- Drd1 (dopamine receptor D1): ISO from CTD PMID:1451735
- Apoe (apolipoprotein E): ISO from CTD PMID:23266720
- Slc6a1 (solute carrier family 6 (neurotransmitter transporter, GABA), member 1): ISO from CTD PMID:11074187
- Mfsd8 (major facilitator superfamily domain containing 8): ISO from ClinVar PMID:18414213
- Plcb1 (phospholipase C, beta 1): ISO from ClinVar PMID:18414213
- Oprm1 (opioid receptor, mu 1): ISO from CTD PMID:1675896
- Chrna3 (cholinergic receptor, nicotinic, alpha polypeptide 3): ISO from CTD PMID:15275829
- Gad2 (glutamic acid decarboxylase 2): ISO from CTD PMID:8954991
- Sigmar1 (sigma non-opioid intracellular receptor 1): ISO from CTD PMID:11684152
- Bdnf (brain derived neurotrophic factor): ISO from CTD PMID:15781040
- Abcc2 (ATP-binding cassette, sub-family C member 2): ISO from CTD PMID:16504477
- Nrp2 (neuropilin 2): ISO from CTD PMID:18657176
- Chrna5 (cholinergic receptor, nicotinic, alpha polypeptide 5): ISO from CTD PMID:14996991
- Abat (4-aminobutyrate aminotransferase): ISO from CTD PMID:10407778
- Oxt (oxytocin): ISO from CTD PMID:19397503
- Drd2 (dopamine receptor D2): ISO from CTD PMID:11860278
- Ghrl (ghrelin): ISO from CTD PMID:19429016
- Impa1 (inositol (myo)-1(or 4)-monophosphatase 1): ISO from CTD PMID:17460611
- Rbfox1 (RNA binding protein, fox-1 homolog (C. elegans) 1): ISO from CTD PMID:21623373
- Clu (clusterin): ISO from CTD PMID:23266720
- Adora2a (adenosine A2a receptor): ISO from CTD PMID:19488739
- Tsc1 (TSC complex subunit 1): ISO from CTD PMID:28215400
- Faah (fatty acid amide hydrolase): ISO from CTD PMID:25933444
- Polg (polymerase (DNA directed), gamma): ISO from ClinVar PMID:11431686; ISO from CTD PMID:20138553
- Fgf2 (fibroblast growth factor 2): ISO from CTD PMID:21269288
- Chrna7 (cholinergic receptor, nicotinic, alpha polypeptide 7): ISO from CTD PMID:10565853
- Cdkl5 (cyclin dependent kinase like 5): ISO from CTD PMID:22264704
- Adcyap1 (adenylate cyclase activating polypeptide 1): ISO from CTD PMID:29673861
- Pomc (pro-opiomelanocortin-alpha): ISO from CTD PMID:1656808
- Tbcd (tubulin-specific chaperone d): ISO from CTD PMID:27666370
- Kcnq2 (potassium voltage-gated channel, subfamily Q, member 2): ISO from CTD PMID:27602407
- Mt3 (metallothionein 3): ISO from CTD PMID:23266720
- Ncaph2 (non-SMC condensin II complex, subunit H2): ISO from ClinVar PMID:10545952
- Prkcd (protein kinase C, delta): ISO from CTD PMID:25895139
- Sst (somatostatin): ISO from CTD PMID:16771832
- Cnr1 (cannabinoid receptor 1): ISO from CTD PMID:12954810
- Scn1b (sodium channel, voltage-gated, type I, beta): ISO from ClinVar PMID:11254444
- Sod2 (superoxide dismutase 2, mitochondrial): ISO from CTD PMID:20446108
- Slc12a5 (solute carrier family 12, member 5): ISO from CTD PMID:20086212
- Plppr1 (phospholipid phosphatase related 1): ISO from CTD PMID:23266720
- Pdyn (prodynorphin): ISO from CTD PMID:1675896
- Gnb3 (guanine nucleotide binding protein (G protein), beta 3): ISO from CTD PMID:18855531
- Ins1 (insulin I): EXP from CTD PMID:3084764
- Tsc2 (TSC complex subunit 2): ISO from CTD PMID:21062901
- Chrnb4 (cholinergic receptor, nicotinic, beta polypeptide 4): ISO from CTD PMID:14996991
- Oprk1 (opioid receptor, kappa 1): ISO from CTD PMID:1675896
- Idh2 (isocitrate dehydrogenase 2 (NADP+), mitochondrial): ISO from CTD PMID:27469509
- Rest (RE1-silencing transcription factor): ISO from CTD PMID:21905079
- Slc8a3 (solute carrier family 8 (sodium/calcium exchanger), member 3): ISO from CTD PMID:20888801
- Gabra5 (gamma-aminobutyric acid type A receptor subunit alpha 5): ISO from CTD PMID:8985701
- Agt (angiotensinogen): ISO from CTD PMID:16771832
- Cat (catalase): ISO from CTD PMID:18096215
- Kmt2d (lysine (K)-specific methyltransferase 2D): ISO from ClinVar PMID:25741868
- Senp2 (SUMO/sentrin specific peptidase 2): ISO from CTD PMID:34509475
- Npy (neuropeptide Y): ISO from CTD PMID:15451008
- Dnajc5 (DnaJ heat shock protein family (Hsp40) member C5): ISO from ClinVar PMID:25741868
- Pigm (phosphatidylinositol glycan anchor biosynthesis, class M): ISO from CTD PMID:16767100
- Pam (peptidylglycine alpha-amidating monooxygenase): ISO from CTD PMID:19815072
- Mpdz (multiple PDZ domain crumbs cell polarity complex component): ISO from CTD PMID:14960011
- Drd3 (dopamine receptor D3): ISO from CTD PMID:18566292
- Alad (aminolevulinate, delta-, dehydratase): ISO from CTD PMID:19798568
- Szt2 (SZT2 subunit of KICSTOR complex): ISO from ClinVar PMID:17576681
- Foxg1 (forkhead box G1): ISO from CTD PMID:18627055
- Slc30a1 (solute carrier family 30 (zinc transporter), member 1): ISO from CTD PMID:23266720
- Kcna2 (potassium voltage-gated channel, shaker-related subfamily, member 2): ISO from CTD PMID:25751627
- Ccl5 (C-C motif chemokine ligand 5): ISO PMID:20940264
- Kcnj11 (potassium inwardly rectifying channel, subfamily J, member 11): ISO from CTD PMID:18021373
- Mecp2 (methyl CpG binding protein 2): ISO from CTD PMID:19921286
- Acat1 (acetyl-Coenzyme A acetyltransferase 1): ISO from CTD PMID:23266720

Further genes annotated to more specific terms (53):
Adarb1 Adk Ankrd44 Ap1s2 Arx Atp1a3 Brat1 Cacna1a Cacna1d Ccdc40 Chd2 Cic Ctc1 Cul4b Deaf1 Dnm1 Fmr1 Gls Gria3 Grin2b Hecw2 Iqsec2 Kcnj10 Klf13 Lamc3
Limk1 Med17 Msx2 Mtor Nubpl Nusap1 Otud7a Phgdh Piga Pign Pigq Pigt Pik3r1 Pik3r2 Pot1a Prmt7 Prrt2 Psat1 Rbmx Rtn4ip1 Rttn Scn2a Slc25a42 Srgap2 Stn1
Tbc1d24 Tbce Tra2b
